Organism: Homo sapiens
Source: Harmonizome dataset Phosphosite Textmining Biological Term Annotations
Set type: biological term
Association: protein-biological term associations by occurrence of biological term in abstracts of publications describing phosphosite on protein
Measurement: association by text-mining

Genes (124):
- ACACA (acetyl-CoA carboxylase alpha)
- ADRB2 (adrenoceptor beta 2)
- AKT1 (AKT serine/threonine kinase 1)
- AKT2 (AKT serine/threonine kinase 2)
- AKT3 (AKT serine/threonine kinase 3)
- AQP2 (aquaporin 2)
- AR (androgen receptor)
- ARFIP2 (ARF interacting protein 2)
- ARHGAP5 (Rho GTPase activating protein 5)
- ARRB1 (arrestin beta 1)
- BAD (BCL2 associated agonist of cell death)
- BIRC5 (baculoviral IAP repeat containing 5)
- BLVRA (biliverdin reductase A)
- BRCA1 (BRCA1 DNA repair associated)
- CACNA1C (calcium voltage-gated channel subunit alpha1 C)
- CACNA1D (calcium voltage-gated channel subunit alpha1 D)
- CACNB2 (calcium voltage-gated channel auxiliary subunit beta 2)
- CARHSP1 (calcium regulated heat stable protein 1)
- CAV1 (caveolin 1)
- CAV2 (caveolin 2)
- CBL (Cbl proto-oncogene)
- CCND1 (cyclin D1)
- CDC37 (cell division cycle 37, HSP90 cochaperone)
- CDK7 (cyclin dependent kinase 7)
- CNGA1 (cyclic nucleotide gated channel subunit alpha 1)
- CNGB1 (cyclic nucleotide gated channel subunit beta 1)
- CREB1 (cAMP responsive element binding protein 1)
- CRK (CRK proto-oncogene, adaptor protein)
- DAB1 (DAB adaptor protein 1)
- DAPP1 (dual adaptor of phosphotyrosine and 3-phosphoinositides 1)
- DDR1 (discoidin domain receptor tyrosine kinase 1)
- DPYSL2 (dihydropyrimidinase like 2)
- DPYSL3 (dihydropyrimidinase like 3)
- EEF2K (eukaryotic elongation factor 2 kinase)
- EGFR (epidermal growth factor receptor)
- EIF4E (eukaryotic translation initiation factor 4E)
- EIF4EBP1 (eukaryotic translation initiation factor 4E binding protein 1)
- EIF4G1 (eukaryotic translation initiation factor 4 gamma 1)
- EP300 (EP300 lysine acetyltransferase)
- ERBB2 (erb-b2 receptor tyrosine kinase 2)
- ESR1 (estrogen receptor 1)
- FOXG1 (forkhead box G1)
- FOXO1 (forkhead box O1)
- FOXO3 (forkhead box O3)
- GATA4 (GATA binding protein 4)
- GRIN1 (glutamate ionotropic receptor NMDA type subunit 1)
- GRIN2C (glutamate ionotropic receptor NMDA type subunit 2C)
- GSK3A (glycogen synthase kinase 3 alpha)
- GSK3B (glycogen synthase kinase 3 beta)
- HK2 (hexokinase 2)
- HTT (huntingtin)
- IGF1R (insulin like growth factor 1 receptor)
- IGFBP1 (insulin like growth factor binding protein 1)
- IGFBP2 (insulin like growth factor binding protein 2)
- IGFBP3 (insulin like growth factor binding protein 3)
- IGFBP5 (insulin like growth factor binding protein 5)
- INSR (insulin receptor)
- IRS1 (insulin receptor substrate 1)
- IRS2 (insulin receptor substrate 2)
- LRP1 (LDL receptor related protein 1)
- MAP2K1 (mitogen-activated protein kinase kinase 1)
- MAP3K5 (mitogen-activated protein kinase kinase kinase 5)
- MAPK1 (mitogen-activated protein kinase 1)
- MAPK14 (mitogen-activated protein kinase 14)
- MAPK15 (mitogen-activated protein kinase 15)
- MAPK3 (mitogen-activated protein kinase 3)
- MAPK8 (mitogen-activated protein kinase 8)
- MAPT (microtubule associated protein tau)
- MDM2 (MDM2 proto-oncogene)
- METTL1 (methyltransferase 1, tRNA methylguanosine)
- MGP (matrix Gla protein)
- MKNK1 (MAPK interacting serine/threonine kinase 1)
- MTOR (mechanistic target of rapamycin kinase)
- NCOA3 (nuclear receptor coactivator 3)
- NDRG1 (N-myc downstream regulated 1)
- NOS3 (nitric oxide synthase 3)
- NOX4 (NADPH oxidase 4)
- NUAK1 (NUAK family kinase 1)
- PDPK1 (3-phosphoinositide dependent protein kinase 1)
- PFKFB2 (6-phosphofructo-2-kinase/fructose-2,6-biphosphatase 2)
- PGR (progesterone receptor)
- PIK3R1 (phosphoinositide-3-kinase regulatory subunit 1)
- PLCB1 (phospholipase C beta 1)
- PLCB3 (phospholipase C beta 3)
- PRKAA1 (protein kinase AMP-activated catalytic subunit alpha 1)
- PRKCZ (protein kinase C zeta)
- PRKD1 (protein kinase D1)
- PTEN (phosphatase and tensin homolog)
- PTK2 (protein tyrosine kinase 2)
- PTK2B (protein tyrosine kinase 2 beta)
- PTPN1 (protein tyrosine phosphatase non-receptor type 1)
- PTPN11 (protein tyrosine phosphatase non-receptor type 11)
- RACK1 (receptor for activated C kinase 1)
- RAF1 (Raf-1 proto-oncogene, serine/threonine kinase)
- RAPGEF1 (Rap guanine nucleotide exchange factor 1)
- RB1 (RB transcriptional corepressor 1)
- RBL2 (RB transcriptional corepressor like 2)
- RPS6 (ribosomal protein S6)
- RPS6KB1 (ribosomal protein S6 kinase B1)
- SGK1 (serum/glucocorticoid regulated kinase 1)
- SGK2 (serum/glucocorticoid regulated kinase 2)
- SGK3 (serum/glucocorticoid regulated kinase family member 3)
- SH2B1 (SH2B adaptor protein 1)
- SHC1 (SHC adaptor protein 1)
- SIRPA (signal regulatory protein alpha)
- SKI (SKI proto-oncogene)
- SLC12A1 (solute carrier family 12 member 1)
- SRC (SRC proto-oncogene, non-receptor tyrosine kinase)
- SREBF1 (sterol regulatory element binding transcription factor 1)
- SREBF2 (sterol regulatory element binding transcription factor 2)
- STAT1 (signal transducer and activator of transcription 1)
- STAT3 (signal transducer and activator of transcription 3)
- STAT5A (signal transducer and activator of transcription 5A)
- STAT5B (signal transducer and activator of transcription 5B)
- STK3 (serine/threonine kinase 3)
- STK38L (serine/threonine kinase 38 like)
- STK4 (serine/threonine kinase 4)
- TBC1D1 (TBC1 domain family member 1)
- TBC1D4 (TBC1 domain family member 4)
- TP53 (tumor protein p53)
- TSC2 (TSC complex subunit 2)
- VAMP7 (vesicle associated membrane protein 7)
- WNK1 (WNK lysine deficient protein kinase 1)
- YY1 (YY1 transcription factor)

Set: insulin-like
